Clostridium sporogenes PA 3679: curated Gene Ontology annotations
Source: UniProt-GOA
Evidence codes: EXP inferred from experiment; IDA direct assay; IMP mutant phenotype; ISS sequence or structural similarity

L-phenylalanine catabolic process (biological process, GO:0006559)
- fldZ (Cinnamate reductase): involved in, IMP PMID:10849007
- fldH (Aromatic 2-oxoacid reductase): involved in, IDA PMID:10849007

(2R)-hydroxyphenylpyruvate reductase [NAD(P)H] activity (molecular function, GO:0047995)
- fldH: enables, ISS

2-enoate reductase activity (molecular function, GO:0047540)
- fldZ: enables, IDA PMID:10849007

cinnamate reductase activity (molecular function, GO:0043786)
- fldZ: enables, EXP PMID:10849007

indolelactate dehydrogenase (NAD+) activity (molecular function, GO:0047722)
- fldH: enables, ISS

phenyllactate dehydrogenase (NAD+) activity (molecular function, GO:0097256)
- fldH: enables, IDA PMID:10849007
